Organism: Xenopus laevis
Source: Gene Ontology annotations
Aspect: cellular component
Evidence codes: IDA direct assay; IEA electronic annotation; ISS sequence or structural similarity

Genes annotated directly (4):
- abitram.S (actin binding transcription modulator S homeolog): located in, ISS
- fmr1.L (fragile X messenger ribonucleoprotein 1 L homeolog): located in, ISS; IEA
- fmr1.S (fragile X messenger ribonucleoprotein 1 S homeolog): located in, ISS; IEA
- snx9.L (sorting nexin 9 L homeolog): is active in, IDA PMID:32328641; IDA (part of axial mesoderm) PMID:32328641

Genes annotated directly: located in, IEA (7):
morn4.L, morn4.S, myo3a.L, osbpl3.L, osbpl3.S, vil1.L, vil1.S

GO term: filopodium tip
The end of a filopodium distal to the body of the cell.
Identifier: GO:0032433
Parent terms: is a cellular anatomical structure; part of filopodium
